microRNA set: centrosome (GO:0005813)
Species: Rattus norvegicus
Database: miEAA, GO Annotations indirect mature

microRNAs (25):
rno-miR-16-5p, rno-miR-133a-5p, rno-miR-25-3p, rno-miR-146a-5p, rno-miR-98-5p, rno-miR-15b-5p, rno-miR-30a-5p, rno-miR-34a-5p, rno-let-7a-5p, rno-miR-129-5p, rno-miR-139-5p, rno-miR-30b-5p, rno-miR-130b-3p, rno-miR-30e-5p, rno-miR-181a-5p, rno-miR-29a-3p, rno-miR-181d-3p, rno-miR-132-3p, rno-miR-30c-5p, rno-miR-290, rno-miR-1-3p, rno-miR-21-5p, rno-miR-200a-3p, rno-miR-195-5p, rno-miR-214-3p
